Set: TG(20:4(5Z,8Z,11Z,14Z)/14:0/18:3(9Z,12Z,15Z))[iso6]
Species: Homo sapiens
Database: Harmonizome dataset HMDB Metabolites of Enzymes
Link: http://www.hmdb.ca/metabolites/HMDB10517
Set type: metabolite
Association: protein-metabolite associations by manual literature curation
Measurement: association by literature curation

Genes (26):
APOC2, CEL, CES1, DGAT1, DGAT2, GPAT3, LIPC, LIPE, LIPF, LIPG, LPL, MGLL, MOGAT1, MOGAT2, MOGAT3, MTTP, P4HB, PLB1, PLIN4, PNLIP, PNLIPRP1, PNLIPRP2, PNLIPRP3, PNPLA2, PNPLA3,
PNPLA4
